# absent nephron

Organism: Mus musculus
Source: Mouse Genome Informatics, Mammalian Phenotype annotations of single-gene genotypes

complete absence of functional filtering units in the kidney

Genes whose perturbation gives this phenotype (2):
- Gfra1 (glial cell line derived neurotrophic factor family receptor alpha 1): Gfra1<tm1Rosl>/Gfra1<tm1Rosl> PMID:9697851
- Fgfrl1 (fibroblast growth factor receptor-like 1): Fgfrl1<tm1True>/Fgfrl1<tm1True> PMID:19715689

Identifier: MP:0011292
Parent terms: is a abnormal nephron morphology
